Organism: Homo sapiens
Source: SynGO expert annotations, shown on human orthologs

Genes annotated directly (2):
- EXOC2 (exocyst complex component 2): (Intact tissue, Genetic transformation, Confocal) PMID 12575951
- FEZ1 (fasciculation and elongation protein zeta 1): (Intact tissue, Genetic transformation, Over-expression, Confocal, Y2H, Protein-protein interaction) PMID 22451907

Synaptic term: anterograde axonal protein transport
Identifier: GO:0099641
Parent terms: under anterograde axonal transport
